regulation of timing of plant organ formation
Arabidopsis thaliana, Gene Ontology annotations

Any process that modulates the rate, frequency or extent of plant organ formation at a consistent predetermined time point during development.

Identifier: GO:0090709
Parent terms: is a regulation of development, heterochronic; is a regulation of plant organ formation
Aspect: biological process
Evidence codes: IMP mutant phenotype

Genes annotated directly (1):
- CUC2 (NAC (No Apical Meristem) domain transcriptional regulator superfamily protein): acts upstream of or within, IMP PMID:17251269
